Gene set: PPM1E
Species: Homo sapiens
Database: Enrichr library BioPlex 2017
Set type: proteins that physically interact with the named protein or belong to its complex
Resource: http://bioplex.hms.harvard.edu/

Genes (11):
- BRCA2 (BRCA2 DNA repair associated)
- ICMT (isoprenylcysteine carboxyl methyltransferase)
- NDUFAF5 (NADH:ubiquinone oxidoreductase complex assembly factor 5)
- PRMT2 (protein arginine methyltransferase 2)
- PSME3 (proteasome activator subunit 3)
- PSME3IP1 (proteasome activator subunit 3 interacting protein 1)
- PSMG3 (proteasome assembly chaperone 3)
- PSMG4 (proteasome assembly chaperone 4)
- SACK1H (scaffolding CK1 anchoring protein H)
- SERPINB4 (serpin family B member 4)
- TRO (trophinin)
